Gene set: U12-type spliceosomal complex (GO:0005689)
Species: Saccharomyces cerevisiae
Database: YeastEnrichr library GO Cellular Component 2018
Set type: genes annotated to a Gene Ontology cellular component

Genes (9):
- CUS1 (U2 snRNP complex subunit CUS1)
- HSH155 (U2 snRNP complex subunit HSH155)
- LSM7 (Sm-like protein LSM7)
- RDS3 (U2 snRNP complex subunit RDS3)
- SMD1 (mRNA splicing protein SMD1)
- SMD3 (mRNA splicing protein SMD3)
- SMX2 (mRNA splicing protein SMX2)
- SNP1 (U1 snRNP complex subunit SNP1)
- YSF3 (U2 snRNP complex subunit YSF3)
